# Altitude Sickness

Organism: Homo sapiens
Source: Rat Genome Database disease ontology annotations
Evidence codes: HEP high-throughput expression pattern; IEP expression pattern; ISO sequence orthology

Multiple symptoms associated with reduced oxygen at high ALTITUDE.

Genes annotated directly (4):
- HBA1 (hemoglobin subunit alpha 1): susceptibility, HEP PMID:39944919
- HBA2 (hemoglobin subunit alpha 2): susceptibility, HEP PMID:39944919
- HMOX1 (heme oxygenase 1): ISO PMID:23537263
- GATA1 (GATA binding protein 1): IEP PMID:18078130

Further genes annotated to more specific terms (6):
DNM1L, FIS1, GUCY1A1, HSPA1A, HSPA1B, MFN2

Identifier: DOID:9005785
Synonyms: acute hypobaric hypoxia; Altitude Hypoxia; Altitude Hypoxias; Monge's disease; Mountain Sickness
Parent terms: is a Respiration Disorders
Child terms with annotated genes: Pulmonary Edema of Mountaineers (7)
